# RBPJL (recombination signal binding protein for immunoglobulin kappa J region like)

Organism: Homo sapiens
Source: ChEA3 tissue library, colon
Content: genes co-expressed with the factor in samples of this tissue

Co-expressed genes (300):
LINC03041, ABITRAMP1, GOLGA8F, OR2A25, TBC1D3P7, LACTBL1, USP9YP21, METTL21C, RP11-760D2.4, AC079448.1, TBC1D29P, CARS1P1, RP11-223J15.2, KNOP1P5, ASNSP6, RP11-548K12.13, MTND5P7, VN1R7P, OTOR, CHORDC2P, PHKG1P2, OR2Z1, VTA1P1, OR1M1, VDAC2P4,
RP11-643G16.3, RP3-416J7.1, BRS3, OR52B1P, RP11-186O14.7, SH2D4B, VN1R66P, RPL23AP93, RBMY1A3P, SLC15A5, MMP26, XKRY, RP11-436P7.2, OR11H2, OR7H1P, OPRPN, TAAR2, RP1-212G6.4, KATNBL1P3, OR51V1, GPHB5, RP11-69H14.9, OR1A1, KRTAP9-3, XKRYP3,
SPATA31A6, RP11-89C3.2, RP11-731C17.1, CAV3, CYP2AB1P, SPAG11B, LARP1BP3, RBPJP7, HNRNPFP1, CTD-2517O10.5, TBC1D3P5, OR11K2P, SDCBP2P1, RP11-16O13.1, VN2R19P, RP11-467I20.5, MESTP4, RP11-101E5.2, RPL22P5, OR10X1, RPSAP24, GVINP2, PRPF38AP2, RP11-38O14.5, FAM197Y8,
RP11-179H18.8, CTA-246H3.8, RNASEH1P1, LINC00265-3P, USP9YP4, OR6C70, AGGF1P6, OR5H3P, NLRP4, RP11-1082I11.2, DKKL1, CCDC197, CTD-2343P13.1, RP11-419L9.1, OFD1P8Y, RP11-144M17.1, HMGB3P13, MRPL57P1, MARK2P9, RP11-503I22.2, MTND4LP31, RP11-506K19.2, AC005609.2, CDY10P, RP11-175I17.6,
HNRNPDP2, ZSCAN1, C10orf120, FAM231C, MYCLP1, RP11-15D14.1, BTN1A1, RP13-977E11.1, RP11-654F3.1, LLPHP1, RP11-335E14.1, AC105443.2, IQCF4P, SDR9C7, PRSS38, RP11-690C23.4, OR10W1, RP11-206P5.1, SPATA31D2P, TAS2R2, RP11-230C9.1, XKRYP7, ADAM2, XXBAC-BPG299F13.16, TRAV9-1,
ZNRF4, OR4S1, ACTL7B, BPIFB4, PHKBP1, RP11-863N1.4, ELOCP17, AMHR2, CDY14P, CDY23P, RP11-350G8.4, C1GALT1P3, RP1-127L4.10, OR4C16, RP11-455J15.1, OR5D15P, RP11-375N15.1, C1GALT1P2, OR8H1, RP11-408E5.4, SUN5, DBIL5P2, TRIM60P3Y, MED15P7, SLC9A3P2,
RP11-613F22.7, APOL5, SSU72L6, AC092570.4, RP11-163G10.4, VTI1BP3, EPO, GAPDHP26, RP11-80F22.8, RP3-509L4.3, CTD-2583A14.1, CLRN2, VN1R10P, SPHKAP, PSMC1P13, PCBP2P3, RP11-528A10.1, TRIM64C, OR6B2, PPP1R26P2, ZNF90P2, ZNF705D, OR5M12P, BCRP9, MTND5P31,
PTP4A1P7, OR51F1, DEFB112, PRAMEF30P, OR52N5, RP13-34L8.7, RP11-11A5.1, PRSS46P, RAB28P4, NIP7P1, NDUFB4P11, RP11-810H18.1, AC090283.3, RP11-449J3.3, RAD23BP2, MBD3L5, FAM110D, TGM6, RP11-468N14.11, RP11-84O12.2, GOLGA2P9, OR4D9, RP11-701B6.1, RTP1, OR5M8,
RP11-1148O4.1, RP11-848D3.4, SLC25A30, RP5-966M1.4, OR10D5P, CATSPER4, RP11-744O11.2, NUDT19P5, RP11-30M20.1, SLC5A5, ACTR3BP1, CGB3, GDPD4, RP11-463H24.1, AC016724.6, KCNK18, RP11-266L9.6, VN1R70P, PABPC1P5, DNM1P46, RP11-38O14.6, RP11-399D15.1, TMEM161BP1, PGAM3P, SRCIN1,
RP11-20D14.4, OR4G1P, FBXO48, AC016561.1, UBE2V1P4, RP11-983C2.1, ADAM18, OR5AC2, TUBB4BP7, HSFY3P, RPL7P61, RP11-326A13.3, CDC27P1, RP1-276J11.3, RABEPKP1, SLC25A1P4, SPATA3, SALL4P5, RP4-771M4.2, RP11-552J9.12, RP11-366M4.6, FAM197Y6, XPO6P1, RPSAP25, USP6,
SPEM2, CACNA1B, TGM4, RP11-206P5.2, OBSCN-AS1, NPHP1, RNF10P1, MYH1, RP5-947P14.2, ZNF847P, PRY, RP3-340H11.2, RP11-193H5.9, ENO1P3, SLC35G3, ADGRF1, ZNF619P1, PGPEP1L, RP11-756P10.1, RAB28P2, GAS2L1P2, PPIL1P1, HRK, NTAN1P3, EFCAB8,
CLXN, RNF212B, NF1P2, FOXD4L5, FAM197Y3, FBXL21P, SOCS5P2, KRT27, CTD-2345H1.1, FHAD1, SLC22A14, RP11-59E19.3, CGB2, RP11-651K21.1, MARK2P12, GOLGA6D, RP11-81A1.3, PRAMEF5, PGGT1BP2, KRT33B, ADAM7, FBXW10, RPS4XP12, DDX6P2, ATP8B3
